NOC2L
Homo sapiens, Enrichr library BioPlex 2017

Set type: proteins that physically interact with the named protein or belong to its complex
Resource: http://bioplex.hms.harvard.edu/

Genes (16):
- SCN3B (sodium voltage-gated channel beta subunit 3)
- NPM1 (nucleophosmin 1)
- RBM34 (RNA binding motif protein 34)
- RRP8 (ribosomal RNA processing 8)
- CPNE2 (copine 2)
- ZNF512 (zinc finger protein 512)
- FGF3 (fibroblast growth factor 3)
- RPL18 (ribosomal protein L18)
- MECP2 (methyl-CpG binding protein 2)
- MAGEB10 (MAGE family member B10)
- MAK16 (MAK16 homolog)
- PLEKHO1 (pleckstrin homology domain containing O1)
- RPL18A (ribosomal protein L18a)
- RPS14 (ribosomal protein S14)
- FGF8 (fibroblast growth factor 8)
- PDGFB (platelet derived growth factor subunit B)
